# Superior colliculus, motor related

Organism: Mus musculus
Source: Enrichr library Allen Brain Atlas
Set type: genes expressed above or below the brain average in a brain structure
Resource: http://www.brain-map.org/

Up-regulated or higher (301):
Abcb4, Ccr10, Actbl2, Actn2, Adh4, Adra2b, Agxt2, Aloxe3, Ampd1, Angpt4, Ankk1, Ankrd44, Ap1s2, Apln, Aqp2, Arhgef15, Arid1b, Avil, Axin2, Bcl10, Bend6, Bnc2, Btbd16, Btn2a2, C10ORF107,
C11ORF88, C19ORF66, C1ORF106, C1ORF53, C2cd4c, Cachd1, Calcrl, Casp2, Ccdc17, Ccdc82, Ccl25, Cd83, Cdc37l1, Cdc7, Cdh19, Cdh24, Cdh5, Cdkl1, Cfh, Chrna3, Chrna9, Ciita, Cnmd, Col15a1, Col16a1,
Col1a1, Colec10, Cop1, Cplx3, Crygd, Ctps1, Cubn, Cxcl5, Cxxc4, Cygb, Cysltr2, Ddx4, Dnajc27, Dpp4, Dpy19l2, Dsg3, Dsg4, Dydc1, Dzip3, Edem3, Efhc1, Egflam, Eif4ebp2, Elp4, Epha8,
Ephb1, Ephx3, Exd1, Fam151b, Fam162b, Fcna, Fcrl1, Ffar3, Foxf2, Fxyd3, Gabrr1, Gabrr2, Gata3, Gjb6, Glra3, Gpr33, Gpr55, Grip2, Gstcd, H2ac15, Hoxb8, Hpse2, Icmt, Ifna4, Igfals,
Il33, Ildr1, Irag1, Irx2, Kcnd3, Kcnu1, Kif6, Klf2, Klhl17, Kntc1, Krt36, Krt81, Lcn9, Lct, Lef1, Lims2, Lpxn, Lrit1, Ltbp3, Ly6g6d, Lypd6b, Mab21l1, Map4k2, Mef2a, Hgf,
Mettl15, Mill2, Minpp1, Morn2, Mpl, Mrc1, Ms4a3, Mthfd1, Mthfs, Mzt1, Naglu, Nap1l2, Nbas, Ncr1, Nek3, Nek8, Neto2, Neurl2, Neurod4, Nfkb2, Nlrc5, Nlrp9b, Nova1, Npas1, Npb,
Npnt, Nr2e1, Nr2f6, Nrk, Nudt13, Ocm, Odam, Oplah, Opn1sw, Oprd1, OR11A1, Or13j1, Or14j1, Id3, OR1S1, Or2b11, Or4n5, Or6n1, Or6s1, Or9a2, Osbpl9, Otop2, Otx2, Ovch2, Pank2,
Papln, Pax3, Pcdh18, Pdcl2, Pde3a, Pde6c, Pfkfb1, Pglyrp1, Phldb2, Pigh, Pigl, Pikfyve, Pim3, Pirb, Pitx2, Pkhd1, Pkib, Plac8l1, Plb1, Plcb4, Plk5, Plscr5, Pou4f1, Ppara, Ppie,
Ppp1r27, Ppp2r3a, Ppp3r2, Prkag3, Prpf4, Prss41, Psd4, Ptchd3, Pum1, Rag2, Ramp1, Rasgrp2, Rasl10a, Rbm6, Rbpms, Rfx6, Rfx7, Rhbg, Ripor3, Rnase11, Rnase12, Rnf111, Rpl27, Rptn, Rwdd3,
Samd11, Scgn, Sema3f, Sema6a, Slc10a2, Slc11a1, Slc12a5, Slc17a6, Slc25a29, Slc25a43, Slc2a2, Slc2a9, Slc4a1ap, Slc5a12, Slc67a1, SLCO1B3, Slco4c1, SLFN12L, Smpdl3b, Sox14, Sp1, Spag5, Spag6, Spdef, Specc1,
Spink1, Spo11, Spopl, Srd5a1, Srpk3, Stx3, TAS2R16, Tbc1d25, Tbx22, Tcf7l2, Tfap2b, Tigd2, Tlcd2, Tmbim4, Tmem132c, Tmem154, Tmem236, Tmem39a, Tmprss3, Tpd52l1, Traf4, Trim55, Tssk2, Tst, Ttll10,
Ttpa, Tut4, Txndc8, Tyrp1, Ube2e1, Ubqln2, Unc13d, Vamp1, Vamp4, Vezf1, VN1R4, Vtn, Vwa5b2, Wdr73, Wwtr1, Zfp37, Zfp467, Zfp689, Zfp800, Zfpm2, ZNF205, ZNF23, ZNF606, ZNF616, ZNF726,
ZNF778

Down-regulated or lower (300):
Cdo1, Nuak1, Kifc1, C1ORF35, Rps13, L2hgdh, Nol3, Aldh18a1, Trmt5, Mapre1, Srbd1, Bcat2, Tusc2, Plbd1, Dnd1, Aox1, Nol11, Evi2b, C1ORF85, Phf23, Thra, Tox3, Acads, Rassf7, Ncstn,
Slc25a22, Ryr1, SERPINA1, Ttl, Wnt4, Rcsd1, Tbxas1, Rab3b, Csrnp2, Lcp1, Trmt6, Adh7, Csnk2b, Pla2g2c, Dhrs1, Chrm4, Gemin4, Trh, Nsmce1, Rab22a, Clptm1l, Gtf2h2, Mapkap1, Cfap263, Nuf2,
Rnf115, Crtc2, Itgb5, Spata13, Ppox, Dhx34, Retreg1, Xrcc6, Bcl7c, Agfg2, Acp2, Egr4, Vat1, Mep1a, Nphp4, Enox2, Chchd5, Zfand5, Cd8b1, Eloc, Mcee, Bcorl1, Klhl15, Rmnd1, Rundc1,
Zdhhc13, Arpc2, Fahd1, C1ORF116, Crim1, Sptlc1, Nsun5, Top3b, Myo10, Tmem9b, Cdc34, Poc1a, Igf2bp3, Zfp148, Bag2, Fam178b, Dcdc2a, Guca1b, Oma1, Erlin2, Cpsf3, Nfil3, Pdzk1ip1, Adm, Eif2s1,
Ipo13, Kash5, Crh, Carm1, Gls, Dnaja4, Prkci, Tipin, Mgarp, Hip1, Rexo2, Slc26a8, Larp1, Rpn1, Aimp2, Proc, Rc3h1, Txn1, Snrnp27, Ears2, Nab2, Tm6sf1, Tex22, Arf3, Ube2a,
Aspdh, Egln2, Lman2l, Hspa14, Hinfp, Ybx1, Krt23, Kcnv2, Col19a1, Wbp4, Ntsr1, Manbal, Atg4a, Npas4, Cfap68, Negr1, Nme3, Rrp36, Abhd2, Bahcc1, Stn1, Riox2, Ddah2, Nsd1, Vill,
Cetn2, Kmt5c, Arid1a, Ikzf3, Tmem237, Kcnk13, Rnf139, Mpnd, Pan3, C16ORF92, Rgs11, Lgals12, Tmem218, Cnot1, Tbck, Syt4, Uggt2, Ascc2, E2f3, Galnt11, Actn4, Zfp42, Mgat2, Fgf6, Naa16,
Myh4, Ilkap, Scrg1, Glce, Jmjd8, Rad54l, Myo1c, Prss23, B3gnt8, Fam120a, Arx, Fabp5, Atf3, Lmbr1l, Gpr45, Rnf167, Mrps23, Dhrs7, Lmo7, Saa1, Sh3bp5l, Homer2, Tomm6, Trim25, Jaml,
Odf2l, Lrrc58, Rnps1, Gtf2h4, Cdyl2, Slc41a3, Mrpl27, Gask1a, Trappc5, Nlrp10, Eif2b2, Mbtd1, Fdft1, Myo5b, Bid, Nmb, Eefsec, Pex5, Vps72, Rnpepl1, Otol1, Marco, Nup43, Rcc1l, Grin3b,
Lrrc8a, Ift52, Lcmt1, Zfp691, Mettl6, Thop1, C19ORF43, C1qtnf7, Olfml2b, Lmo2, Eif2b4, Tpp1, Hpgds, F2, Fbxo8, MS4A6A, Fabp3, Gcc2, Abcd4, Fem1a, Crhr2, Sorbs2, Rps6kl1, Arhgdia, Dnajb4,
Creb1, Apoc2, C17ORF70, Slc7a1, Usp16, Anxa7, Ndst1, Rnf121, Peli3, Fam162a, Smg5, N4bp2l1, Mms19, Polr3c, Creb3l3, Ccdc83, Dscam, Paics, Mef2b, Cxcl16, Sema3a, Vps54, Son, C19ORF25, Hsd17b13,
Uck2, Osgin1, Fgd2, Spryd4, Col4a2, Tcta, Nipsnap3a, Zfp750, Dhcr7, Myoz1, C19ORF47, Cdca7, Nucb2, Rnf40, Ech1, Yap1, Klhl26, Prelid3b, Mcrs1, Proz, Ufsp1, Hivep3, C3ORF38, Sf3a1, Mrps12
